positive regulation of leukocyte migration
Homo sapiens, Harmonizome dataset GO Biological Process Annotations 2015

Any process that activates or increases the frequency, rate, or extent of leukocyte migration. (Gene Ontology, GO_0002687)

Link: http://amigo.geneontology.org/amigo/term/GO:0002687
Set type: biological process

Genes (88):
- ADAM10 (ADAM metallopeptidase domain 10)
- ADAM17 (ADAM metallopeptidase domain 17)
- ADAM8 (ADAM metallopeptidase domain 8)
- ADORA3 (adenosine A3 receptor)
- AIF1 (allograft inflammatory factor 1)
- BDKRB1 (bradykinin receptor B1)
- C1QBP (complement C1q binding protein)
- C3AR1 (complement C3a receptor 1)
- CALR (calreticulin)
- CAMK1D (calcium/calmodulin dependent protein kinase ID)
- CCL19 (C-C motif chemokine ligand 19)
- CCL2 (C-C motif chemokine ligand 2)
- CCL20 (C-C motif chemokine ligand 20)
- CCL21 (C-C motif chemokine ligand 21)
- CCL24 (C-C motif chemokine ligand 24)
- CCL3 (C-C motif chemokine ligand 3)
- CCL5 (C-C motif chemokine ligand 5)
- CCL7 (C-C motif chemokine ligand 7)
- CCR1 (C-C motif chemokine receptor 1)
- CCR2 (C-C motif chemokine receptor 2)
- CCR7 (C-C motif chemokine receptor 7)
- CD74 (CD74 molecule)
- CMKLR1 (chemerin chemokine-like receptor 1)
- CREB3 (cAMP responsive element binding protein 3)
- CXCL1 (C-X-C motif chemokine ligand 1)
- CXCL10 (C-X-C motif chemokine ligand 10)
- CXCL11 (C-X-C motif chemokine ligand 11)
- CXCL12 (C-X-C motif chemokine ligand 12)
- CXCL13 (C-X-C motif chemokine ligand 13)
- CXCL2 (C-X-C motif chemokine ligand 2)
- CXCL3 (C-X-C motif chemokine ligand 3)
- CXCL5 (C-X-C motif chemokine ligand 5)
- CXCL6 (C-X-C motif chemokine ligand 6)
- CXCL8 (C-X-C motif chemokine ligand 8)
- CXCL9 (C-X-C motif chemokine ligand 9)
- CXCR2 (C-X-C motif chemokine receptor 2)
- EDN1 (endothelin 1)
- EDN2 (endothelin 2)
- EDN3 (endothelin 3)
- EDNRA (endothelin receptor type A)
- F2RL1 (F2R like trypsin receptor 1)
- F7 (coagulation factor VII)
- FADD (Fas associated via death domain)
- GAS6 (growth arrest specific 6)
- ICAM1 (intercellular adhesion molecule 1)
- IL23A (interleukin 23 subunit alpha)
- IL4 (interleukin 4)
- IL6 (interleukin 6)
- IL6R (interleukin 6 receptor)
- ITGA2 (integrin subunit alpha 2)
- ITGA2B (integrin subunit alpha 2b)
- LBP (lipopolysaccharide binding protein)
- LGALS3 (galectin 3)
- MADCAM1 (mucosal vascular addressin cell adhesion molecule 1)
- MIA3 (MIA SH3 domain ER export factor 3)
- NCKAP1L (NCK associated protein 1 like)
- PF4 (platelet factor 4)
- PF4V1 (platelet factor 4 variant 1)
- PLA2G7 (phospholipase A2 group VII)
- PLVAP (plasmalemma vesicle associated protein)
- PPBP (pro-platelet basic protein)
- PTK2B (protein tyrosine kinase 2 beta)
- PTPRJ (protein tyrosine phosphatase receptor type J)
- PYCARD (PYD and CARD domain containing)
- RAC1 (Rac family small GTPase 1)
- RAC2 (Rac family small GTPase 2)
- RARRES2 (retinoic acid receptor responder 2)
- S100A14 (S100 calcium binding protein A14)
- S100A7 (S100 calcium binding protein A7)
- SELE (selectin E)
- SELP (selectin P)
- SERPINE1 (serpin family E member 1)
- TACR1 (tachykinin receptor 1)
- THBS1 (thrombospondin 1)
- THBS4 (thrombospondin 4)
- TIRAP (TIR domain containing adaptor protein)
- TLR2 (toll like receptor 2)
- TMEM102 (transmembrane protein 102)
- TNF (tumor necrosis factor)
- TNFRSF14 (TNF receptor superfamily member 14)
- TNFSF14 (TNF superfamily member 14)
- VEGFA (vascular endothelial growth factor A)
- VEGFC (vascular endothelial growth factor C)
- VEGFD (vascular endothelial growth factor D)
- WNT5A (Wnt family member 5A)
- XCL1 (X-C motif chemokine ligand 1)
- ZNF580 (zinc finger protein 580)
- ZP3 (zona pellucida glycoprotein 3)
